Organism: Homo sapiens
Source: DSigDB
Evidence: ChEMBL activity

Targets (1):
- CYP3A4 (cytochrome P450 family 3 subfamily A member 4)

Compound: Dirlotapide
